Transcription factor: DNTTIP1 (deoxynucleotidyltransferase terminal interacting protein 1)
Species: Homo sapiens
Database: ChEA3 tissue library, skin
Content: genes co-expressed with the factor in samples of this tissue

Co-expressed genes (300):
ERI3, MRPL49, MRPL52, NDUFB10, CISD3, AP2S1, EIF3K, MRPS12, DPM2, EIF6, PSMD13, ADISSP, BANF1, PAM16, TRAPPC1, MRPL4, MRPL12, FAU, PSMC5, CCDC124, PHB1, SDF2L1, LAMTOR1, TIMM13, RANGRF,
SF3B5, POLR2G, OTUB1, HSD17B10, GET3, TSEN34, SNRPF, YDJC, NHP2, DCTPP1, DOHH, NPM3, NDUFA8, NDUFS6, HINT2, METTL26, MRPL37, ECHS1, MRPL2, NDUFS8, SEC61B, COX8A, COPZ1, LSM2, RP4-539M6.19,
TMEM256-PLSCR3, DYNLRB1, TMEM141, APRT, MPDU1, ITPA, TIMM17B, MRPL17, AC011225.1, ZNRD2, SAYSD1, NME1, COA4, ADRM1, CRYGC, PIEZO1P1, MRPL38, URM1, ELP5, TUFM, BAX, IMP4, NUTF2, CCNO, RPS19BP1,
RP11-478C1.8, PPIH, MRPL51, SRM, BACC1, ACD, RPS5, NAA80, POLE4, AC004556.1, STOML2, TRIP6, C1orf122, PYCR3, WDR83OS, PSMD8, TRAPPC2L, NDUFAF3, RP11-256K9.1, MPV17L2, BOLA3, RPLP1, CTU2, NTMT1, PSMB7,
MT1E, PPP1R14B, RPS16, ATP5MC1, PRSS21, C11orf68, SNRPD2, NSFL1C, WDR18, DCXR, TRMT112, AHCY, RPP21, SNU13, DCPS, MANBAL, NXT1, TIMM10, HSPBP1, RP5-849L7.1, CHLSN, ACOT7, MCRS1, LSM7, OVCA2,
PROCR, EMD, MZT2A, EOLA2, PRDX5, SCAND1, MRPL53, AAMP, GFER, BAK1, MAGOH, RUVBL2, RNF167, ASL, CCDC86, HTRA2, HCCS, LAGE3, FTSJ1, MYPOP, ZNF296, RPP25L, POLD2, PFDN6, COASY,
LAMTOR2, PSMC4, DDN, SNRPB, METTL27, MRPL11, CIAO2B, DNPH1, ATP5MF, ELOF1, DGUOK, MDH2, GAPDH, NABP2, CLIC1, RPS28P7, NDUFA7, DDT, C19orf53, C19orf47, GPX1, PPP1CA, TAX1BP3, RP11-390G14.1, NDUFB9,
UQCRFS1, MEA1, SLC25A1, SNRNP25, BORCS8-MEF2B, MVB12A, RP11-408P14.1, NAA10, TMED9, APEX2, MZT2B, MRPL41, ACY1, MRPS34, GSS, HDDC3, CHCHD1, MLST8, MRPL43, TUBG1, TXNDC17, PSMB3, NOP10, HOXC10, HAX1,
POLR2L, GRPEL1, G6PC3, C11orf98, POLDIP2, SNX17, BABAM1, MRPS26, CCDC51, EIF3G, PDCL3P6, ATP5MC2, AP004289.2, MIF, CPA2, MRGBP, TMEM256, DGCR6L, IDH3B, COPE, AURKAIP1, ROMO1, RP11-369K17.2, MRPL54, RTL8A,
MCAT, NDUFB8, RPLP0, POLR2E, RP3-461F17.3, SLC25A22, CLPP, NOC4L, NDUFAB1, COX6A1, RP4-742C19.12, NDUFB11, GNG5, HIGD2A, TRMT61A, BRMS1, B9D1, NR2C2AP, ARFIP2, SSNA1, SNRPC, BAD, ATP5F1D, CHCHD2, UBL5,
PUSL1, PTPMT1, PTGES2, MON1A, BUD23, ATP6V1F, TMEM258, SUV39H1, TOMM34, AUP1, TCEA2, BIK, COX4I1, NME1-NME2, SIGMAR1, DUSP9, PSMF1, YIF1A, SMIM22, HMCES, BOLA2B, DCTD, MLF2, ERAL1, SLC25A5,
H2AX, RPS21, MYL6B, ZFPL1, APEX1, FXYD5, SMKR1, NME2, TNFRSF6B, ALYREF, POLR2I, PAGR1, LYLDT1, ZDHHC12, MECR, MRTO4, ECSIT, MRPS18A, RBM42, IL23A, RAB5IF, MRPL28, DPCD, RPUSD2, POLR2C
